Organism: Homo sapiens
Source: Enrichr library COMPARTMENTS Curated 2025
Set type: proteins located in a subcellular compartment
Resource: https://compartments.jensenlab.org/Search

Genes (11):
CSNK1A1, GSK3B, SIAH1, SLC25A23, PROC, CACYBP, GSK3A, AXIN2, CTNNBIP1, CTNNB1, AXIN1

Set: BETA-CATENIN DESTRUCTION COMPLEX
